Organism: Mus musculus
Source: miEAA, GO Annotations indirect mature

microRNAs (27):
- mmu-miR-1190
- mmu-miR-142a-3p
- mmu-miR-148a-3p
- mmu-miR-148b-3p
- mmu-miR-152-3p
- mmu-miR-15a-5p
- mmu-miR-15b-5p
- mmu-miR-16-5p
- mmu-miR-1894-5p
- mmu-miR-1906
- mmu-miR-1907
- mmu-miR-195a-5p
- mmu-miR-1960
- mmu-miR-1968-5p
- mmu-miR-212-3p
- mmu-miR-214-3p
- mmu-miR-216a-5p
- mmu-miR-216b-5p
- mmu-miR-290a-5p
- mmu-miR-292a-5p
- mmu-miR-322-5p
- mmu-miR-329-3p
- mmu-miR-362-3p
- mmu-miR-497a-5p
- mmu-miR-677-5p
- mmu-miR-761
- mmu-miR-883a-5p

microRNA set: alphav-beta3 integrin-HMGB1 complex (GO:0035868)
